Compound: PD181769
Species: Homo sapiens
Database: Probes & Drugs

Targets (4):
- CA9 (carbonic anhydrase 9): biochemical pActivity 8.1
- CA12 (carbonic anhydrase 12): biochemical pActivity 8.16
- CA1 (carbonic anhydrase 1): biochemical pActivity 5.04
- CA2 (carbonic anhydrase 2): biochemical pActivity 7.03
